# tRNA thio-modification

Organism: Candida dubliniensis CD36
Source: Gene Ontology annotations
Aspect: biological process
Evidence codes: IEA electronic annotation

The addition a sulfur atom to a nucleotide in a tRNA molecule.

Genes annotated directly (2):
- CD36_10470 (ubiquitin-related modifier): acts upstream of or within, IEA
- NCS2 (Ncs2p): acts upstream of or within, IEA

Further genes annotated to more specific terms (1):
SPL1

Identifier: GO:0034227
Synonyms: tRNA thiolation
Parent terms: is a tRNA modification
Child terms with annotated genes: tRNA wobble position uridine thiolation (1)
